Gene set: interleukin-6 receptor binding
Species: Homo sapiens
Database: Harmonizome dataset GO Molecular Function Annotations 2023
Description: Interacting selectively and non-covalently with the interleukin-6 receptor. (Gene Ontology, GO_0005138)
Link: http://amigo.geneontology.org/amigo/term/GO:0005138
Set type: molecular function
Association: gene-molecular function associations from curated gene annotations
Measurement: association by literature curation

Genes (7):
- ADAM17 (ADAM metallopeptidase domain 17)
- CNTF (ciliary neurotrophic factor)
- ERAP1 (endoplasmic reticulum aminopeptidase 1)
- IL6 (interleukin 6)
- IL6R (interleukin 6 receptor)
- IL6ST (interleukin 6 cytokine family signal transducer)
- PYCARD (PYD and CARD domain containing)
